Organism: Mus musculus
Source: miEAA, miRWalk GO mature

microRNAs (12):
- mmu-miR-340-5p
- mmu-miR-425-5p
- mmu-let-7b-5p
- mmu-miR-26a-5p
- mmu-miR-136-5p
- mmu-miR-30e-5p
- mmu-miR-223-3p
- mmu-miR-758-3p
- mmu-miR-149-5p
- mmu-miR-122-5p
- mmu-miR-301b-3p
- mmu-miR-9-5p

microRNA set: GO0046686 response to cadmium ion
